# CHiP KLF4-19030024

Organism: Mus musculus
Source: Enrichr library ESCAPE
Set type: gene sets from embryonic stem cell studies: binding targets, perturbation responses, interactions and screen hits
Resource: http://www.maayanlab.net/ESCAPE/

Genes (1502):
1110038F14Rik, 1700067K01Rik, 1700102P08Rik, 2010305C02RIK, 40422, 9130008F23Rik, A630054L15RIK, AA881470, Abcb8, Abcg4, Abhd14a, Abhd14b, Abl1, Ablim2, Abtb2, Acadm, Acer1, Ccr10, Ackr3, Acot11, Acp6, Acsbg3, Actb, Actg1, Actr1b,
Actrt3, Adam23, Adamts18, Adat1, Adh5, Adipor2, Adm, Aebp2, Agbl5, Agk, Ago1, Agrp, Ahcy, Aifm1, Aire, Airim, Ajuba, AK122525, Akap10, Akap12, Akt1s1, Aldh3a2, Aldoa, Alg3, Alg8,
Alx3, Alx4, Amer2, Anapc13, Anapc15, Anapc5, Ankfy1, Ankrd13a, Ankrd33b, Ankrd6, Anln, Anp32a, Anp32b, Anxa9, Ap1m1, Ap2b1, Apbb2, Apobr, Apoc1, Apoe, Aqp11, Aqp5, Arhgap1, Arhgap22, Arhgap27,
Arhgap35, Arhgdia, Arhgdig, Arhgef4, Arid1a, Arid3a, Arl4a, Arl5b, Arl8a, Arpc5l, Artn, Asb16, Asb8, Ascl2, Asic2, Asns, Atad3a, Atad5, Atf4, Atg13, Atg2a, Atox1, Atp10d, Atp2a3, Atp5f1e,
Atp5mf, Atp6v0d1, Atrip, Aurkb, Avp, AW125753, AW549877, B3gnt2, B3gnt7, B4galt3, Bace2, Banp, Barhl2, Barx1, Bbs1, Bbs9, BC008155, BC010334, BC019943, BC021648, BC023765, BC024868, BC030440, BC031441, BC031781,
BC036957, BC038925, BC049719, BC049834, BC051406, BC055476, BC056474, BC058173, BC061194, BC065397, BC089491, BC099672, BC116753, Bcat1, Bcat2, Bckdha, Bcl11a, Bcl2l11, Bcl3, Bcl6b, Bclaf1, Bdnf, Bend7, Bhlhe23, Bhlhe41,
Birc5, Blcap, Bloc1s5, Blvrb, Bmf, Bmp2, Bmper, Bola1, Brwd1, Bst2, Bud31, C1ql4, C1qtnf7, C79407, Ca11, Ca2, Ca5a, Cacnb1, Calr, Camk1d, Caprin1, Caskin2, Casp6, Casz1, Cavin3,
Cbx2, Cbx7, Cbx8, Ccdc106, Ccdc83, Ccdc93, Ccna2, Ccnb1, Ccnd1, Ccnd2, Ccne2, Cct4, Cct6a, Cd2bp2, Cd55, Cd82, Cdc20, Cdc42ep5, Cdc73, Cdca7, Cdh11, Cdh8, Cdk11b, Cdk12, Cdk16,
Cdk4, Cdk5, Cdkl3, Cdkn2a, Cdkn2c, Cdr2, Cdt1, Cebpa, Cenpl, Cenpp, Cenpq, Cep63, Cers2, Cetn4, Cfap52, Cfl1, Chchd2, Chchd2l2, Chchd4, Chek1, Chmp2a, Chmp3, Chst8, Cirbp, Cited2,
Clec4b2, Clic4, Clk1, Cln3, Clpp, Clptm1, Clstn1, Cmtm4, Cnbp, Cnn3, Cnnm4, Cnot8, Cnot9, Cnppd1, Cobl, Coch, Col14a1, Col18a1, Col2a1, Col4a5, Col4a6, Col6a1, Col8a2, Copg1, Copg2,
Cops6, Coq3, Coq4, Coq7, Cox20, Cox7b, Cpeb1, Cpt1b, Crabp1, Crb3, Crbn, Crebzf, Creld1, Crip1, Cripto, Crlf1, Crlf3, Crmp1, Crtap, Csde1, Cspg5, Cstf3, Cstl1, Ctbp2, Ctcf,
Cth, Ctnnal1, Cxcl12, Cxcr4, Cxxc4, Cyb5a, Cyp26a1, Cysrt1, Czib, D030056L22Rik, Dact2, Dars2, Dazap1, Dbx1, Dcaf12, Dcaf8, Dcps, Dctd, Dctn4, Ddx21, Ddx39a, Ddx59, Decr1, Depdc7, Dgcr6,
Dgka, Dhh, Dhps, Dido1, Dio3, Dipk1b, Disp2, Dkk1, Dkkl1, Dlgap3, Dlk1, Dll1, Dll4, Dlx1, Dlx3, Dlx4, Dlx5, Dmbx1, Dmrt2, Dmrt3, Dmrta2, Dmtn, Dnajc22, Dnmt3b, Dnmt3l,
Dock8, Dppa4, Dppa5a, Dpy30, Dpysl4, Dpysl5, Drgx, Dsn1, Dst, Dtl, Duox1, Duox2, Duoxa1, Dusp28, Dync1h1, Dynlt4, Dyrk3, Dzip3, Eapp, Ebf1, Ebf2, Ebi3, Ece2, Ech1, Ect2,
Eef2k, Eef2kmt, Efna1, Efna5, Efnb2, Efnb3, Egln2, Egr3, Eif2s2, Eif3j1, Eif4a1, Eif4a2, Eif5a, Eif5b, Elac1, Elapor1, Elavl2, Elob, Elovl6, Emilin3, Emp3, Emx1, Emx2, En1, En2,
Eno1, Enoph1, ENSMUST00000014072.3, ENSMUST00000026865.5, ENSMUST00000039827.5, ENSMUST00000048885.3, ENSMUST00000052354.3, ENSMUST00000066875.5, ENSMUST00000070587.3, ENSMUST00000083520.1, ENSMUST00000083611.1, ENSMUST00000083624.1, ENSMUST00000083652.1, ENSMUST00000083663.1, ENSMUST00000093598.1, ENSMUST00000095043.1, ENSMUST00000099559.1, ENSMUST00000100373.1, ENSMUST00000100700.1, ENSMUST00000102108.1, Eomes, Epb41l1, Epop, Eprs1, Eri1,
Ermardl2, Esrp2, Esx1, Etf1, Etfrf1, Ets2, Etv1, Eva1a, Eva1c, EVC-EVC2, Evx1, Evx2, Exd1, Exosc10, Exosc5, Ext1, F12, Fabp5, Fam78a, Fam89b, Fam98b, Fancg, Fanci, Fbxl19, Fbxo15,
Fbxo27, Fbxw2, Fbxw4, Fcgr1, Fdps, Fem1a, Fem1c, Ferry3, Fev, Fezf2, Fgf12, Fgf8, Fgfr3, Fhod3, Fign, Fiz1, Fjx1, Fkbp2, Flrt2, Flt1, Fn1, Fos, Fosl2, Foxa1, Foxa3,
Foxb1, Foxc1, Foxc2, Foxd4, Foxe1, Foxe3, Foxf1, Foxf2, Foxg1, Foxl2, Fth1, Ftl1, Ftsj3, Fubp1, Fubp3, Fzd1, Fzd2, Fzd5, G3bp1, G6pc3, Gabarap, Gabarapl2, Gad2, Gadd45g, Galk1,
Gapdh, Gas2l1, Gata2, Gata4, Gata6, Gbx1, Gbx2, Gcc2, Gdf3, Gdnf, Gfra1, Gfra4, Gga2, Gid8, Git2, Gja1, Gjb3, Glb1, Gli1, Gm4793, Gm5089, Gm5444, Gm973, Gnal, Gnao1,
Gnb2, Gng12, Gnl3l, Got1l1, Gpa33, Gpbp1, Gpc1, Gpr19, Gpr4, Gprc5a, Gpx1, Grcc10, Grhl2, Gria3, Gsc, Gse1, Gstt2, Gsx1, Gsx2, Gtf2a1, Gtf2f1, Gtf2i, Gtf3c6, Gtpbp3, H1f1,
H1f2, H1f3, H1f5, H2-Ab1, H2-M3, H2ac15, H2ac4, H2ac8, H2bc11, H2bc14, H2bc15, H2bc18, H2bc8, H3c1, H3c10, H3c11, H3c2, H3c4, H3c6, H3c8, H4c1, H4c11, H4c12, H4c14, H4c4,
H4c6, H4c8, H4c9, Hand1, Hand2, Harbi1, Has2, Has3, Hat1, Hbp1, Hells, Helt, Helz, Herc4, Hes3, Hexim1, Hey2, Hipk2, Hivep1, Hlx, Hmga1, Hmgn2, Hmgn5, Hmgxb4, Hnf1b,
Hnrnpa1, Hnrnpa2b1, Hnrnpdl, Hnrnpf, Hnrnpl, Hnrnpu, Hoxa1, Hoxa10, Hoxa11, Hoxa13, Hoxa2, Hoxa4, Hoxa5, Hoxa9, Hoxb3, Hoxb4, Hoxb5, Hoxb6, Hoxc10, Hoxc12, Hoxc13, Hoxc8, Hoxc9, Hoxd10, Hoxd11,
Hoxd12, Hoxd13, Hoxd3, Hs3st3b1, Hsd17b11, Hsp90ab1, Hspa4, Hspa8, Hspa9, Hspbap1, Huwe1, Hyou1, Hypk, Ica1, Icmt, Id2, Ier2, Ifit2, Ifitm1, Ifitm2, Ifitm5, Ifrd2, Ift46, Igf2, Igf2bp1,
Igfals, Igfbp2, Igfbp5, Il4ra, Il6st, Ilf3, Impact, Inhbb, Ino80, Insig1, Rif1, Insm1, Insyn1, Ints10, Iqce, Iqsec3, Irx1, Irx2, Irx3, Irx5, Isl2, Islr2, Itga5, Itga8, Itpk1,
Itpka, Itpkb, Itpr3, Jade2, Jam2, Jarid2, Jazf1, Jun, Junb, Jund, Kat14, Kat2b, Katnal1, Kbtbd4, Kcnc3, Kcnc4, Kcnj14, Kcnj3, Kcnk13, Kcnq1, Kcns3, Kctd15, Kctd7, Kctd8, Kdm2b,
Kdm5b, Kdm6b, Kdsr, Kif21b, Kif26b, Kif5c, Kirrel2, Kl, Klf15, Klf2, Klf3, Klf4, Klf5, Klf6, Klf9, Klhdc10, Klhl2, Klhl28, Kti12, Lactb2, Lamb1, Lap3, Laptm4a, Large1, Lasp1,
Lats2, Lbx1, Lbx2, Ldha, Ldhb, Ldlr, Lef1, Lemd1, LENG4, Leng8, Leprot, Lhx1, Lhx2, Lhx5, Lhx6, Lhx8, Lhx9, Limd2, Litaf, Tbx1, Lmo4, Lmx1a, Lmx1b, Lnpep, Lrat, Lrcol1,
Lrif1, Lrrc1, Lrrc2, Lrrc34, Lrrc43, Lsm12, Lsr, Luc7l2, Lzts2, Mafb, Magix, Magt1, Map1b, Map1lc3b, Map6, Ebf3, Mapt, Mark4, Mars2, Masp2, Mast1, Matcap1, Matr3, Mbd3, Mcee,
Mcl1, Mcm10, Mcm2, Mcph1, Me2, Med1, Med22, Med4, Mef2d, Megf9, Meis1, Mepce, Mesd, Mest, Metap1, Mettl16, Mettl3, Mettl4, Mettl5, Mfsd12, Mfsd2a, Mgrn1, Micu2, Midn, Mif,
Mindy1, Mkrn1, Mkrn2, Mkx, Mllt10, Mllt3, Mllt6, Mmp15, Mmp16, Mmut, Mnmip1, Mnt, Mob3a, Mpdu1, Mphosph10, Mphosph9, Mplkip, Mreg, MRG1, Mrpl1, Mrpl10, Mrps10, Mrps18b, Msh4, Msh6,
Msn, Msx1, Msx2, Msx3, Mt1, Mt2, Mtch2, Mtf2, Mtfp1, Mtfr1l, Mtg1, Mthfsd, Mtrfr, Mus81, Mvb12a, Mvd, Myb, Mybl1, Mybl2, Mycbp, Mycl, Mycn, Mylpf, Mynn, Myo3b,
Myo5c, Nab2, Nabp1, Nadk, Nagk, Nanos3, Nanp, Nasp, Nat10, Nat14, Nbr1, Ncapd2, Ncor1, Ndel1, Ndufb7, Ndufs4, Ndufs7, Nefl, Nefm, Nemf, Neurod1, Neurog1, Neurog2, Nfatc1, Nfatc4,
Nfia, Nfib, Nfxl1, Nid2, Nin, Ninl, Nkx1-2, Nkx2-1, Nkx2-2, Nkx2-3, Nkx2-5, Nkx2-9, Nkx3-2, Nkx6-1, Nkx6-2, Nme5, Nmt2, Nnat, Myc, Nol8, Nop56, Nop58, Nosip, Notch1, Notch4,
Npas2, Npm1, Npr3, Nprl2, Nptn, Nptx1, Nptxr, Npy, Nr2e1, Nr2f1, Nr2f2, Nr4a2, Sf1, Nr5a1, Nrbf2, Nrep, Nrp2, Nsdhl, Nsmce2, Nsun6, Ntf3, Ntn1, Nuak2, Nucleolin, Nudt16, Nuf2,
Nutf2, Nxph4, Odad1, Odad3, Ogt, Olfml2a, Olig1, Olig2, Onecut1, Onecut2, Onecut3, Opa3, Or1j21, Or5p79, Orai3, Orc5, Osr1, Osr2, Otx1, Otx2, P2rx2, P2rx7, Pa2g4, Paics, Palb2,
Panx2, Pax1, Pax2, Pax3, Pax6, Pax7, Pax9, Pcbp1, Pcdh10, Pcdh17, Pcdh7, Pcdh8, Pcdha12, Pcdhga10, Pcdhga12, Pcdhgb8, Pcif1, Pcmtd1, Pcna, Pcsk2, Pde10a, Pde12, Pde1a, Pde4dip, Pde5a,
Pde8a, Pdgfa, Pdgfc, Pdgfra, Pdlim5, Pdxdc1, Pepd, Pes1, Pex12, Pex39, Pex5, Pfkfb2, Pgls, Phc1, Phf12, Phox2b, Phyh, Picalm, Pick1, Pigl, Pigm, Pigz, Pim1, Pip4p1, Pip5k1b,
Pipox, Pirt, Pitx1, Pitx2, Pkm, Pkn3, Pkp1, Plcb3, Plec, Plekhg3, Plekhh3, Plk3, Plpp3, Plxnb1, Pnpla2, Pnpla6, Pnrc2, Podxl, Pofut4, Polg, Polr1a, Polr1e, Pou3f2, Pou3f3, Pou4f1,
Pou4f3, Pou5f1, Ppcs, Ppia, Ppm1h, Ppp1r10, Ppp1r14a, Ppp1r14b, Ppp1r15b, Ppp2r1a, Ppp2r5b, Ppp4c, Ppp4r3b, Pramel12, Prcc, Prdm16, Prdm6, Prdx1, Prdx6, Prkab1, Prkch, Prkcsh, Prkd3, Prkg1, Prkg2,
Rax, Prkx, Prlhr, Prlr, Prodh, Prox1, Prpf4, Prph, Prr14, Prrx1, Prune1, Psmc5, Pstk, Ptbp1, Ptcd3, Pten, Ptf1a, Ptger4, Ptges3, Ptgr3, Pth1r, Ptma, Ptov1, Ptprj, Ptrh2,
Pwwp2b, Pmp22, Pycard, Pym1, Qrich1, Rab31, Rab8b, Rabggtb, Rabif, Rack1, Rad51ap1, Rad54b, Ralb, Ralgds, Rap1b, Rapgef6, Rasgrp2, Rasl10a, Rasl11b, Rbbp4, Rbbp5, Rbm14, Rbm39, Rbmxl1, Rcn1,
Rcbtb1, Rcc2, Rce1, Rdh10, Reep3, Rell1, Rell2, Reln, Rerg, Rfx4, Rgma, Rgs11, Rgs2, Rgs20, Rhof, Rigi, Riok2, Ripk3, Rlbp1, Rmi1, Rnf125, Rnf13, Zfp36, Rnf167, Rnf207,
Rnf208, Rnf25, Snurf, Rnf4, Robo2, RP23, Rpgr, Rpl10, Rpl12, Rpl13a, Rpl15, Rpl17, Rpl18a, Rpl19, Rpl21, Rpl22, Rpl27, Rpl27a, Rpl3, Rpl36a, Rpl37, Rpl38, Rpl4, Rpl41, Rpl5, Rpl7,
Rpl7a, Rpl7l1, Rpl8, RPO1, Rpp38, Rps11, Rps15a, Rps18, Rps20, Rps23, Rps25, Rps5, Rps8, Rps9, Rpsa, Rrm1, Rsrc1, Rsrp1, Rtn1, Rtn4rl2, Runx1, Rusc2, S100a14, Sash3, Satb2,
Scamp4, Scn2b, Scube3, Tdh, Sec14l2, Selenoh, Selenok, Sema3f, Serpine2, Sesn3, Set, Setd5, Setd6, Sez6, Sf3b1, Sf3b3, Sfxn3, Sfxn4, Sgk1, Spp1, Sh2b1, Sh2d4b, Sh3gl2, Shc3, She,
Shf, Shh, Shisa3, Shox2, Siah1a, Siah2, Sim1, Sim2, Sir2l1, Six1, Six2, Six3, Six6, Skida1, Skor1, Slc10a4, Slc15a3, Slc17a7, Slc18a3, Rfc1, Slc1a5, Slc22a4, Slc25a11, Slc25a23, Slc25a25,
Slc25a39, Slc25a4, Slc28a3, Slc2a3, Slc32a1, Slc35g1, Slc36a4, Slc38a2, Slc39a10, Slc39a13, Slc3a2, Slc44a1, Slc4a1ap, Slc4a2, Slc51a, Slc5a1, Slc5a5, Slc6a7, Slit2, Slx4ip, Smcr8, Smg7, Sms, Smu1, Snai1,
Snrpn, Snupn, Sorcs2, Sox1, Sox12, Sox15, Sox17, Sox18, Sox2, Sox3, Sox9, Sp3, Sp8, Sp9, Spcs2, Spib, Spint2, Spns1, Spon1, Spry2, Spsb1, Sqle, Srd5a3, Srebf1, Srek1ip1,
Srgap2, Srrt, Srsf1, Srsf10, Ssbp1, Ssmem1, Ssr2, Sstr1, St6gal1, St6galnac2, Stat6, Stmn1, Stmn2, Stoml1, Stra6l, Strap, Stx3, Styxl2, Sugct, Sulf2, Sumf2, Suox, Supt7l, Surf1, Synj2,
Sytl2, Syvn1, Tacstd2, Tada2a, Taf1d, Taf6, Tagln2, Tal1, Tank, Tas2r113, Tbc1d10b, Tbc1d17, Tbc1d7, Tbkbp1, Tbl1x, Tbl1xr1, Tbx15, Tbx18, Tbx2, Tbx20, Tbx3, Tbx4, Tcaf1, Tcea1, Tcea2,
Tceal8, Tceal9, Tcf21, Tcf3, Tcn2, Tead2, Tenm4, Tent4a, Tfap2a, Tfap2b, Tfcp2l1, Tgfb1, Tgfb2, Tgif1, Thbs1, Them6, Thra, Thumpd1, Thumpd3, Tigar, Timm21, Timm9, Tlcd1, Tle1, Tlnrd1,
Tlx3, Tmc6, Tmc7, Tmc8, Tmco1, Tmed10, Tmem132e, Tmem200a, Tmem209, Tmem230, Tmem231, Tmem242, Tmem39a, Tmem50a, Tmem59l, Tmem81, Tnfrsf11a, Tob2, Tomm20, Tomm22, Tomm6, Tomm7, Top3a, Topors, Tor2a,
Tpd52, Tpm4, Traf4, Traf7, Trap1a, Trappc4, Trh, Trim24, Trim25, Trim27, Trim28, Trim59, Trim7, Trmo, Trmt2a, Trp53, Trp73, Trub2, Tsen34, Tsen54, Tsg101, Tshz1, Tspan9, Tssc4, Ttll4,
Ttyh2, Tuba1a, Tuba1b, Tubb2b, Tubb3, Tubb4b, Tubb5, Tulp2, Txn1, Txndc9, Txnip, Ubap1, Ubap2, Ubb, Ube2b, Ube2d3, Uba52, Ubn2, Ubxn4, Uck2, Ucp2, Ufc1, Uhrf1, Ulk1, Unc13d,
Unc5d, UNCX4, Upb1, Use1, Usf2, Usp1, Usp16, Usp2, Usp22, Usp44, Utf1, Utp14b, Uvrag, Uxt, Vasp, Vat1, Vax1, Vegfc, Vgf, Vgll2, Vim, Vkorc1l1, Vps13a, Vps37b, Vps52,
Vstm2b, Wdr12, Wdr72, Wdr77, Wdr83, Wee1, Wnt1, Wnt11, Wnt3, Wnt4, Wnt6, Wnt7b, Wrap73, Wt1, Xkr9, Xpnpep1, Yod1, Ywhag, Ywhah, Ywhaq, Ywhaz, Zbtb22, Zbtb37, Zbtb41, Zbtb45,
Zbtb5, Zbtb7b, Zbtb8a, Zbtb8os, Zc3hav1l, Zcchc7, Zcrb1, Zcwpw1, Zdhhc5, Zeb2, Zfand2a, Zfand6, Zfp143, Zfp184, Zfp219, Zfp263, Zfp27, Zfp296, Zfp36l1, Zfp408, Zfp42, Zfp426, Zfp428, Zfp469, Zfp503,
Zfp524, Zfp536, Zfp553, Zfp608, Zfp62, Zfp628, Zfp644, Zfp655, Zfp69, Zfp692, Zfp704, Zfp788, Zfp810, Zfp819, Zic1, Zic3, Zic4, Zmiz1, Zmynd11, Znrd2, Znrf2, Zscan21, Zswim1, Zwilch

Study: PMID:19030024
